microRNA set: Viral carcinogenesis (part 1 of 2)
Species: Homo sapiens
Database: miEAA, KEGG mature

microRNAs (2066):
hsa-miR-3944-5p, hsa-miR-6740-3p, hsa-miR-6825-5p, hsa-miR-296-3p, hsa-miR-142-3p, hsa-miR-3622a-3p, hsa-miR-4773, hsa-miR-6823-5p, hsa-miR-483-5p, hsa-miR-548b-3p, hsa-miR-1281, hsa-miR-892c-3p, hsa-miR-367-5p, hsa-miR-211-5p, hsa-miR-3074-5p, hsa-miR-500a-5p, hsa-miR-27b-3p, hsa-miR-153-3p, hsa-miR-1287-5p, hsa-miR-5739, hsa-miR-4732-5p, hsa-miR-6740-5p, hsa-miR-3163, hsa-miR-4756-5p, hsa-miR-550b-2-5p,
hsa-miR-1292-5p, hsa-miR-512-5p, hsa-miR-934, hsa-miR-185-5p, hsa-miR-766-5p, hsa-miR-330-5p, hsa-miR-6507-5p, hsa-miR-944, hsa-miR-4714-5p, hsa-miR-4667-3p, hsa-miR-6127, hsa-miR-299-3p, hsa-miR-3161, hsa-miR-3685, hsa-miR-4643, hsa-miR-3613-3p, hsa-miR-589-5p, hsa-miR-4678, hsa-miR-4291, hsa-miR-5692b, hsa-miR-2053, hsa-miR-493-5p, hsa-miR-7845-5p, hsa-miR-4457, hsa-miR-6813-3p,
hsa-miR-3690, hsa-miR-152-3p, hsa-miR-208a-5p, hsa-miR-548c-3p, hsa-miR-4298, hsa-miR-222-3p, hsa-miR-7515, hsa-miR-6819-5p, hsa-miR-6749-3p, hsa-miR-1266-5p, hsa-miR-671-5p, hsa-miR-5584-5p, hsa-miR-433-3p, hsa-miR-1301-3p, hsa-miR-5703, hsa-miR-130b-3p, hsa-miR-4804-3p, hsa-miR-134-3p, hsa-let-7f-2-3p, hsa-miR-7152-5p, hsa-miR-365a-3p, hsa-miR-6733-3p, hsa-miR-20b-3p, hsa-miR-548aj-3p, hsa-miR-7162-5p,
hsa-miR-4753-3p, hsa-miR-651-3p, hsa-miR-124-3p, hsa-miR-8060, hsa-miR-5588-5p, hsa-miR-4434, hsa-miR-519a-5p, hsa-miR-4528, hsa-miR-3942-5p, hsa-miR-7844-5p, hsa-miR-597-3p, hsa-miR-19b-3p, hsa-miR-6869-5p, hsa-miR-299-5p, hsa-miR-449b-3p, hsa-miR-3941, hsa-miR-6806-3p, hsa-miR-491-3p, hsa-miR-578, hsa-miR-6836-5p, hsa-miR-660-5p, hsa-miR-130b-5p, hsa-miR-1304-3p, hsa-miR-6838-3p, hsa-miR-2115-5p,
hsa-miR-4529-5p, hsa-miR-382-3p, hsa-miR-548ac, hsa-miR-501-3p, hsa-miR-548s, hsa-miR-548ae-5p, hsa-miR-642a-3p, hsa-miR-4763-5p, hsa-miR-766-3p, hsa-miR-4774-3p, hsa-miR-193b-3p, hsa-miR-4760-5p, hsa-miR-6726-5p, hsa-miR-330-3p, hsa-miR-4774-5p, hsa-miR-6782-3p, hsa-miR-4504, hsa-miR-1208, hsa-miR-3922-3p, hsa-miR-3190-3p, hsa-miR-548bb-5p, hsa-miR-34b-3p, hsa-miR-4666a-3p, hsa-miR-1587, hsa-miR-6876-5p,
hsa-miR-3942-3p, hsa-miR-4685-3p, hsa-miR-1915-5p, hsa-miR-892b, hsa-miR-5002-5p, hsa-miR-664b-5p, hsa-miR-4703-5p, hsa-miR-548v, hsa-miR-4682, hsa-miR-10b-3p, hsa-miR-6069, hsa-miR-22-3p, hsa-miR-548az-3p, hsa-miR-6133, hsa-miR-6796-5p, hsa-miR-6846-3p, hsa-miR-4276, hsa-miR-5191, hsa-miR-6068, hsa-miR-7973, hsa-miR-4501, hsa-miR-195-5p, hsa-miR-1-5p, hsa-miR-4433b-3p, hsa-miR-6843-3p,
hsa-miR-100-3p, hsa-miR-204-3p, hsa-miR-298, hsa-miR-6895-5p, hsa-miR-516b-5p, hsa-miR-6737-3p, hsa-miR-6846-5p, hsa-miR-3620-3p, hsa-miR-877-5p, hsa-miR-1322, hsa-miR-29a-3p, hsa-miR-4254, hsa-miR-3672, hsa-miR-571, hsa-miR-1294, hsa-miR-4436a, hsa-miR-6506-5p, hsa-miR-548h-3p, hsa-miR-502-3p, hsa-miR-181d-5p, hsa-miR-4301, hsa-miR-6502-3p, hsa-miR-23b-5p, hsa-miR-5089-5p, hsa-miR-9500,
hsa-miR-486-5p, hsa-miR-3199, hsa-miR-7852-3p, hsa-miR-4715-5p, hsa-miR-3177-5p, hsa-miR-586, hsa-miR-380-3p, hsa-miR-148a-5p, hsa-miR-1270, hsa-miR-6828-5p, hsa-miR-548o-5p, hsa-miR-4294, hsa-miR-1285-3p, hsa-miR-4281, hsa-miR-3137, hsa-miR-122b-3p, hsa-miR-4658, hsa-miR-758-3p, hsa-miR-6882-5p, hsa-miR-4783-5p, hsa-miR-376a-5p, hsa-miR-4646-3p, hsa-miR-379-3p, hsa-miR-4742-3p, hsa-miR-5583-5p,
hsa-miR-451b, hsa-miR-6775-3p, hsa-miR-5197-5p, hsa-miR-6875-5p, hsa-miR-410-5p, hsa-miR-122-5p, hsa-miR-1470, hsa-let-7i-5p, hsa-miR-128-2-5p, hsa-miR-548az-5p, hsa-miR-3190-5p, hsa-miR-1291, hsa-miR-7157-5p, hsa-miR-661, hsa-miR-4743-3p, hsa-miR-769-3p, hsa-miR-4745-3p, hsa-miR-6808-5p, hsa-miR-3122, hsa-miR-3664-5p, hsa-miR-1233-5p, hsa-miR-3065-3p, hsa-miR-6738-5p, hsa-miR-219b-3p, hsa-miR-187-5p,
hsa-miR-3180, hsa-miR-3606-3p, hsa-miR-6748-5p, hsa-miR-216b-3p, hsa-miR-6769a-3p, hsa-miR-6839-3p, hsa-miR-433-5p, hsa-miR-4430, hsa-miR-3126-5p, hsa-miR-3934-3p, hsa-miR-4720-5p, hsa-miR-6884-3p, hsa-miR-1471, hsa-miR-15a-5p, hsa-miR-4314, hsa-miR-520b-3p, hsa-miR-6513-5p, hsa-miR-3682-5p, hsa-miR-6769a-5p, hsa-miR-6746-3p, hsa-miR-3617-5p, hsa-miR-5681b, hsa-miR-320e, hsa-miR-3671, hsa-miR-4471,
hsa-miR-5584-3p, hsa-miR-1255b-5p, hsa-miR-5093, hsa-miR-6832-3p, hsa-miR-6513-3p, hsa-miR-30d-5p, hsa-miR-526b-3p, hsa-miR-383-3p, hsa-miR-4279, hsa-miR-6509-3p, hsa-miR-7114-3p, hsa-miR-7112-5p, hsa-miR-3651, hsa-miR-136-3p, hsa-miR-765, hsa-miR-340-3p, hsa-miR-412-3p, hsa-miR-4802-3p, hsa-miR-34a-5p, hsa-miR-941, hsa-miR-3614-3p, hsa-miR-5586-5p, hsa-miR-3945, hsa-miR-8054, hsa-miR-517-5p,
hsa-miR-3143, hsa-miR-885-5p, hsa-miR-5580-3p, hsa-miR-4300, hsa-miR-6790-5p, hsa-miR-423-5p, hsa-miR-3668, hsa-miR-1305, hsa-miR-6785-5p, hsa-miR-6766-5p, hsa-miR-1298-5p, hsa-miR-4520-3p, hsa-miR-199b-5p, hsa-miR-4642, hsa-miR-1199-3p, hsa-miR-4769-5p, hsa-miR-1180-5p, hsa-miR-877-3p, hsa-miR-26a-1-3p, hsa-miR-548av-5p, hsa-miR-4520-2-3p, hsa-miR-6830-5p, hsa-miR-4647, hsa-miR-450b-3p, hsa-miR-6829-5p,
hsa-miR-3614-5p, hsa-miR-4514, hsa-miR-452-5p, hsa-miR-3153, hsa-miR-548aw, hsa-miR-1226-5p, hsa-miR-4691-5p, hsa-miR-149-5p, hsa-miR-372-5p, hsa-miR-4790-5p, hsa-miR-369-3p, hsa-miR-4426, hsa-miR-3714, hsa-miR-1199-5p, hsa-miR-6763-5p, hsa-miR-371a-5p, hsa-miR-6765-3p, hsa-miR-5190, hsa-miR-1275, hsa-miR-3152-3p, hsa-miR-1976, hsa-miR-520f-3p, hsa-miR-3913-5p, hsa-miR-4660, hsa-miR-888-5p,
hsa-miR-4684-5p, hsa-miR-892a, hsa-miR-3666, hsa-miR-146b-5p, hsa-miR-8081, hsa-miR-1245b-3p, hsa-miR-548am-3p, hsa-miR-519b-3p, hsa-miR-455-5p, hsa-miR-7976, hsa-miR-4797-3p, hsa-miR-135a-5p, hsa-miR-767-5p, hsa-miR-6796-3p, hsa-miR-18b-3p, hsa-miR-3160-3p, hsa-miR-6867-3p, hsa-miR-4440, hsa-miR-542-5p, hsa-miR-4680-3p, hsa-miR-649, hsa-miR-338-5p, hsa-miR-18a-5p, hsa-miR-374a-3p, hsa-miR-4325,
hsa-miR-4443, hsa-miR-598-3p, hsa-miR-5001-5p, hsa-miR-223-3p, hsa-miR-4640-5p, hsa-miR-1249-5p, hsa-miR-331-3p, hsa-miR-4731-5p, hsa-miR-638, hsa-miR-4668-3p, hsa-miR-6509-5p, hsa-miR-2276-3p, hsa-miR-3657, hsa-miR-5094, hsa-miR-4755-5p, hsa-miR-3162-5p, hsa-miR-6803-5p, hsa-miR-4661-5p, hsa-miR-2115-3p, hsa-miR-183-5p, hsa-miR-599, hsa-miR-3170, hsa-miR-548p, hsa-miR-4641, hsa-miR-149-3p,
hsa-miR-513c-3p, hsa-miR-1193, hsa-miR-552-5p, hsa-miR-6074, hsa-miR-891b, hsa-miR-6132, hsa-miR-196b-5p, hsa-miR-4505, hsa-miR-1229-3p, hsa-miR-4308, hsa-miR-3928-5p, hsa-miR-629-5p, hsa-miR-208a-3p, hsa-miR-6515-3p, hsa-miR-6818-5p, hsa-miR-519b-5p, hsa-miR-7851-3p, hsa-miR-302c-3p, hsa-miR-4796-3p, hsa-miR-1231, hsa-miR-193b-5p, hsa-miR-7162-3p, hsa-miR-4286, hsa-miR-3927-5p, hsa-miR-5591-5p,
hsa-miR-7113-3p, hsa-let-7g-5p, hsa-miR-708-5p, hsa-miR-6813-5p, hsa-miR-4469, hsa-miR-25-3p, hsa-miR-770-5p, hsa-miR-503-5p, hsa-miR-449b-5p, hsa-miR-371b-3p, hsa-miR-6822-3p, hsa-miR-3686, hsa-miR-1265, hsa-miR-7702, hsa-miR-6804-3p, hsa-miR-141-5p, hsa-miR-92a-1-5p, hsa-miR-541-5p, hsa-miR-3977, hsa-miR-1289, hsa-miR-6758-5p, hsa-miR-6744-5p, hsa-miR-4506, hsa-miR-210-5p, hsa-miR-597-5p,
hsa-miR-3135a, hsa-miR-302a-5p, hsa-miR-107, hsa-miR-3661, hsa-miR-4277, hsa-miR-18a-3p, hsa-miR-30b-5p, hsa-miR-33a-5p, hsa-miR-4748, hsa-miR-5688, hsa-miR-212-5p, hsa-miR-4524a-5p, hsa-miR-184, hsa-miR-580-3p, hsa-miR-6134, hsa-miR-425-3p, hsa-miR-6790-3p, hsa-miR-4322, hsa-miR-4639-3p, hsa-miR-4733-3p, hsa-miR-2052, hsa-miR-4257, hsa-miR-6838-5p, hsa-miR-324-5p, hsa-miR-4734,
hsa-miR-624-3p, hsa-miR-6077, hsa-miR-218-5p, hsa-miR-3678-3p, hsa-miR-6499-3p, hsa-miR-485-5p, hsa-miR-3127-3p, hsa-miR-181c-5p, hsa-miR-3194-3p, hsa-miR-4749-3p, hsa-miR-30a-3p, hsa-miR-411-5p, hsa-miR-4746-3p, hsa-miR-7156-3p, hsa-miR-6797-3p, hsa-miR-3118, hsa-miR-4717-5p, hsa-miR-223-5p, hsa-miR-4507, hsa-miR-6830-3p, hsa-let-7c-3p, hsa-miR-146b-3p, hsa-miR-2278, hsa-miR-454-5p, hsa-miR-4697-3p,
hsa-miR-570-3p, hsa-miR-4316, hsa-miR-4761-5p, hsa-miR-4445-5p, hsa-miR-31-3p, hsa-miR-4693-3p, hsa-miR-4789-5p, hsa-miR-432-5p, hsa-miR-4795-3p, hsa-miR-876-3p, hsa-miR-892c-5p, hsa-miR-655-3p, hsa-miR-8084, hsa-miR-548u, hsa-miR-1264, hsa-miR-6879-3p, hsa-miR-1-3p, hsa-miR-199a-3p, hsa-miR-548o-3p, hsa-miR-561-3p, hsa-miR-4633-3p, hsa-miR-4533, hsa-miR-548ad-5p, hsa-miR-4503, hsa-miR-6885-5p,
hsa-miR-527, hsa-miR-663a, hsa-miR-6786-3p, hsa-miR-1302, hsa-miR-1247-3p, hsa-miR-652-3p, hsa-miR-4778-3p, hsa-miR-383-5p, hsa-miR-6798-5p, hsa-miR-6845-5p, hsa-miR-1252-3p, hsa-miR-138-5p, hsa-miR-511-5p, hsa-miR-6852-5p, hsa-miR-4478, hsa-miR-3664-3p, hsa-miR-6128, hsa-miR-325, hsa-miR-4436b-3p, hsa-miR-657, hsa-miR-6758-3p, hsa-miR-3684, hsa-miR-4716-5p, hsa-miR-6732-5p, hsa-miR-4317,
hsa-miR-548ak, hsa-let-7f-5p, hsa-miR-342-3p, hsa-miR-8067, hsa-miR-548ag, hsa-miR-221-5p, hsa-miR-516a-3p, hsa-miR-486-3p, hsa-miR-1267, hsa-miR-7111-5p, hsa-miR-551b-5p, hsa-miR-3120-5p, hsa-miR-4253, hsa-miR-139-3p, hsa-miR-548d-5p, hsa-miR-323a-3p, hsa-miR-6791-3p, hsa-miR-5010-3p, hsa-miR-495-5p, hsa-miR-6503-5p, hsa-miR-548t-3p, hsa-miR-522-3p, hsa-miR-7850-5p, hsa-miR-4782-5p, hsa-miR-508-3p,
hsa-miR-1538, hsa-miR-1238-5p, hsa-miR-4436b-5p, hsa-let-7f-1-3p, hsa-miR-564, hsa-miR-6807-5p, hsa-miR-328-5p, hsa-miR-3681-3p, hsa-miR-6765-5p, hsa-miR-5691, hsa-miR-5697, hsa-miR-3065-5p, hsa-miR-4758-5p, hsa-miR-601, hsa-miR-5587-3p, hsa-miR-526b-5p, hsa-miR-5196-3p, hsa-miR-455-3p, hsa-miR-1255b-2-3p, hsa-miR-939-3p, hsa-miR-522-5p, hsa-miR-4718, hsa-miR-4435, hsa-miR-4445-3p, hsa-miR-548ar-3p,
hsa-miR-6799-3p, hsa-miR-935, hsa-miR-1911-3p, hsa-miR-324-3p, hsa-miR-370-3p, hsa-miR-6806-5p, hsa-miR-5706, hsa-miR-6722-5p, hsa-miR-518a-5p, hsa-miR-4261, hsa-miR-6859-3p, hsa-miR-644a, hsa-miR-6737-5p, hsa-miR-5588-3p, hsa-miR-301b-5p, hsa-miR-3158-5p, hsa-miR-3972, hsa-miR-6845-3p, hsa-miR-938, hsa-miR-3652, hsa-miR-4472, hsa-miR-4694-3p, hsa-miR-4712-3p, hsa-miR-4723-5p, hsa-miR-193a-5p,
hsa-miR-548l, hsa-miR-1908-5p, hsa-miR-1303, hsa-miR-215-5p, hsa-miR-6715b-5p, hsa-miR-548ah-5p, hsa-miR-6783-5p, hsa-miR-548h-5p, hsa-let-7a-5p, hsa-miR-500b-5p, hsa-miR-4458, hsa-miR-654-3p, hsa-miR-301b-3p, hsa-miR-6124, hsa-miR-4747-3p, hsa-miR-6810-5p, hsa-miR-216a-5p, hsa-miR-491-5p, hsa-miR-3124-3p, hsa-miR-6809-5p, hsa-miR-7855-5p, hsa-miR-101-5p, hsa-miR-665, hsa-miR-127-5p, hsa-miR-890,
hsa-miR-6722-3p, hsa-miR-2681-5p, hsa-miR-6833-5p, hsa-miR-676-5p, hsa-miR-8085, hsa-miR-654-5p, hsa-miR-4709-3p, hsa-miR-5189-5p, hsa-miR-3976, hsa-miR-448, hsa-miR-302d-3p, hsa-miR-4690-3p, hsa-miR-4699-3p, hsa-miR-3691-5p, hsa-miR-4802-5p, hsa-miR-1228-5p, hsa-miR-4492, hsa-miR-1206, hsa-miR-148b-3p, hsa-miR-548i, hsa-miR-6848-3p, hsa-miR-3646, hsa-miR-8070, hsa-miR-6856-5p, hsa-miR-500a-3p,
hsa-miR-4653-5p, hsa-miR-5193, hsa-miR-6076, hsa-miR-154-5p, hsa-miR-6811-5p, hsa-miR-887-5p, hsa-miR-494-3p, hsa-miR-4464, hsa-miR-342-5p, hsa-miR-4772-5p, hsa-miR-520g-3p, hsa-miR-769-5p, hsa-miR-6794-3p, hsa-miR-1912-3p, hsa-miR-5693, hsa-miR-192-3p, hsa-miR-3677-5p, hsa-miR-421, hsa-miR-4650-3p, hsa-miR-1257, hsa-miR-5007-5p, hsa-miR-3191-3p, hsa-miR-6889-5p, hsa-miR-4425, hsa-miR-603,
hsa-miR-4662a-5p, hsa-miR-101-3p, hsa-miR-4713-3p, hsa-miR-205-5p, hsa-miR-3910, hsa-miR-1226-3p, hsa-miR-5011-5p, hsa-miR-2113, hsa-miR-7843-5p, hsa-miR-6885-3p, hsa-let-7a-3p, hsa-miR-4737, hsa-miR-3919, hsa-miR-526a-5p, hsa-miR-548ab, hsa-miR-5681a, hsa-miR-5196-5p, hsa-miR-1258, hsa-miR-1306-3p, hsa-miR-6894-3p, hsa-miR-6893-5p, hsa-miR-523-5p, hsa-miR-21-3p, hsa-miR-126-3p, hsa-miR-30c-1-3p,
hsa-miR-593-3p, hsa-miR-3166, hsa-miR-338-3p, hsa-miR-4744, hsa-miR-3928-3p, hsa-miR-16-2-3p, hsa-miR-4524b-5p, hsa-miR-498-5p, hsa-miR-146a-3p, hsa-miR-3973, hsa-miR-7112-3p, hsa-miR-181a-5p, hsa-miR-1268b, hsa-miR-607, hsa-miR-8055, hsa-miR-1197, hsa-miR-6733-5p, hsa-let-7c-5p, hsa-miR-5591-3p, hsa-miR-4649-5p, hsa-miR-4667-5p, hsa-miR-5047, hsa-miR-190b-5p, hsa-miR-6887-3p, hsa-miR-6501-5p,
hsa-miR-1909-3p, hsa-miR-4799-3p, hsa-miR-559, hsa-miR-3152-5p, hsa-miR-4719, hsa-miR-376a-3p, hsa-miR-8063, hsa-miR-5087, hsa-miR-377-3p, hsa-miR-5192, hsa-miR-1205, hsa-miR-6856-3p, hsa-miR-496, hsa-miR-4713-5p, hsa-miR-6511b-5p, hsa-miR-2355-3p, hsa-miR-411-3p, hsa-miR-503-3p, hsa-miR-5008-5p, hsa-miR-25-5p, hsa-miR-4454, hsa-miR-640, hsa-miR-425-5p, hsa-miR-4735-5p, hsa-miR-3165,
hsa-miR-4755-3p, hsa-miR-4663, hsa-miR-15b-3p, hsa-miR-1343-5p, hsa-miR-6836-3p, hsa-miR-6073, hsa-miR-378g, hsa-miR-490-5p, hsa-miR-6738-3p, hsa-miR-744-5p, hsa-miR-3675-5p, hsa-miR-16-5p, hsa-miR-5587-5p, hsa-miR-5589-3p, hsa-miR-573, hsa-miR-371b-5p, hsa-miR-1292-3p, hsa-miR-103a-3p, hsa-miR-591, hsa-miR-197-3p, hsa-miR-6877-3p, hsa-miR-1227-3p, hsa-miR-2117, hsa-miR-195-3p, hsa-miR-8083,
hsa-miR-4491, hsa-miR-662, hsa-miR-2392, hsa-miR-6789-3p, hsa-miR-6864-5p, hsa-miR-4290, hsa-miR-493-3p, hsa-miR-323a-5p, hsa-miR-4509, hsa-miR-6744-3p, hsa-miR-194-5p, hsa-miR-639, hsa-miR-6792-3p, hsa-miR-513a-5p, hsa-miR-6750-3p, hsa-miR-190a-5p, hsa-miR-4999-5p, hsa-miR-6718-5p, hsa-miR-4687-3p, hsa-miR-466, hsa-miR-4726-3p, hsa-miR-6867-5p, hsa-miR-561-5p, hsa-miR-5006-3p, hsa-miR-6768-3p,
hsa-miR-33b-3p, hsa-miR-6816-3p, hsa-miR-1277-5p, hsa-miR-4728-3p, hsa-miR-1207-5p, hsa-miR-4716-3p, hsa-miR-106a-3p, hsa-miR-558, hsa-miR-4739, hsa-miR-2909, hsa-miR-5700, hsa-miR-183-3p, hsa-miR-1236-3p, hsa-miR-9-3p, hsa-miR-362-5p, hsa-miR-4289, hsa-miR-4456, hsa-miR-6747-3p, hsa-miR-4418, hsa-miR-4711-3p, hsa-miR-4659b-3p, hsa-miR-8069, hsa-miR-6749-5p, hsa-miR-202-3p, hsa-miR-887-3p,
hsa-miR-3688-3p, hsa-miR-4695-3p, hsa-miR-205-3p, hsa-miR-1202, hsa-miR-548c-5p, hsa-miR-513b-5p, hsa-miR-4756-3p, hsa-miR-297, hsa-miR-302b-3p, hsa-miR-642b-5p, hsa-miR-454-3p, hsa-miR-4455, hsa-miR-6512-3p, hsa-miR-450a-1-3p, hsa-miR-4496, hsa-miR-6819-3p, hsa-miR-3183, hsa-miR-4662b, hsa-miR-6851-3p, hsa-miR-4465, hsa-miR-106a-5p, hsa-miR-6516-5p, hsa-miR-8077, hsa-miR-326, hsa-miR-5091,
hsa-miR-6842-5p, hsa-miR-422a, hsa-miR-218-1-3p, hsa-miR-3129-5p, hsa-miR-3658, hsa-miR-6883-3p, hsa-miR-6826-5p, hsa-miR-203a-5p, hsa-miR-5582-3p, hsa-miR-5572, hsa-miR-6129, hsa-miR-200c-3p, hsa-miR-939-5p, hsa-miR-7-5p, hsa-miR-105-5p, hsa-miR-4318, hsa-miR-7109-3p, hsa-miR-379-5p, hsa-miR-4329, hsa-miR-3611, hsa-miR-3159, hsa-miR-1182, hsa-miR-1229-5p, hsa-miR-885-3p, hsa-miR-6784-3p,
hsa-miR-6773-3p, hsa-miR-99b-3p, hsa-miR-429, hsa-miR-363-3p, hsa-miR-1468-3p, hsa-miR-5003-5p, hsa-miR-624-5p, hsa-miR-8071, hsa-miR-1909-5p, hsa-miR-8064, hsa-miR-548g-5p, hsa-miR-6771-5p, hsa-miR-214-3p, hsa-miR-192-5p, hsa-miR-186-5p, hsa-miR-150-3p, hsa-miR-4480, hsa-miR-6739-3p, hsa-miR-3912-5p, hsa-miR-6780b-3p, hsa-miR-203b-3p, hsa-miR-4483, hsa-miR-874-3p, hsa-miR-6734-3p, hsa-miR-125b-5p,
hsa-miR-8080, hsa-miR-3173-5p, hsa-miR-3125, hsa-miR-4740-3p, hsa-miR-6764-5p, hsa-miR-27a-3p, hsa-miR-509-5p, hsa-miR-4330, hsa-miR-4728-5p, hsa-miR-1261, hsa-miR-4524b-3p, hsa-miR-5581-5p, hsa-miR-3612, hsa-miR-217-5p, hsa-miR-1227-5p, hsa-miR-3140-3p, hsa-miR-4306, hsa-miR-1343-3p, hsa-miR-7161-5p, hsa-miR-125a-3p, hsa-miR-3130-5p, hsa-miR-134-5p, hsa-miR-378a-5p, hsa-miR-5004-3p, hsa-miR-4727-3p,
hsa-miR-620, hsa-miR-6868-3p, hsa-miR-211-3p, hsa-miR-6891-5p, hsa-miR-3907, hsa-miR-6752-5p, hsa-miR-215-3p, hsa-miR-3155a, hsa-miR-4669, hsa-miR-2681-3p, hsa-miR-605-5p, hsa-miR-520a-3p, hsa-miR-619-5p, hsa-miR-5787, hsa-miR-8089, hsa-miR-6861-5p, hsa-miR-507, hsa-miR-548k, hsa-miR-99a-5p, hsa-miR-505-5p, hsa-miR-3127-5p, hsa-miR-6511b-3p, hsa-miR-1243, hsa-miR-4700-5p, hsa-miR-1185-2-3p,
hsa-miR-7159-5p, hsa-miR-4302, hsa-miR-612, hsa-miR-6792-5p, hsa-miR-3191-5p, hsa-miR-6748-3p, hsa-miR-3940-5p, hsa-miR-891a-3p, hsa-miR-150-5p, hsa-miR-6165, hsa-miR-4709-5p, hsa-miR-5586-3p, hsa-miR-4686, hsa-miR-520d-3p, hsa-miR-6795-5p, hsa-miR-3909, hsa-miR-4693-5p, hsa-miR-6835-5p, hsa-miR-1323, hsa-miR-3187-3p, hsa-miR-4522, hsa-miR-3162-3p, hsa-miR-374a-5p, hsa-miR-133a-3p, hsa-miR-4692,
hsa-miR-1296-3p, hsa-miR-6858-5p, hsa-miR-4280, hsa-miR-5571-5p, hsa-miR-572, hsa-miR-488-5p, hsa-miR-4527, hsa-miR-4757-5p, hsa-miR-891a-5p, hsa-miR-548aq-5p, hsa-miR-4463, hsa-miR-182-3p, hsa-miR-6878-5p, hsa-miR-484, hsa-miR-2114-3p, hsa-miR-6800-3p, hsa-miR-5187-3p, hsa-miR-556-3p, hsa-miR-3609, hsa-miR-6799-5p, hsa-miR-30d-3p, hsa-miR-4786-5p, hsa-miR-5088-3p, hsa-miR-3937, hsa-miR-4486,
hsa-miR-1286, hsa-miR-190a-3p, hsa-miR-6728-3p, hsa-miR-8056, hsa-miR-3138, hsa-miR-1537-5p, hsa-miR-675-5p, hsa-miR-6500-5p, hsa-miR-143-3p, hsa-miR-3529-3p, hsa-miR-378a-3p, hsa-miR-4487, hsa-miR-154-3p, hsa-miR-659-3p, hsa-miR-562, hsa-miR-6805-3p, hsa-miR-4297, hsa-miR-339-3p, hsa-miR-519d-3p, hsa-miR-622, hsa-miR-204-5p, hsa-miR-7111-3p, hsa-miR-6778-3p, hsa-miR-4304, hsa-miR-1224-5p,
hsa-miR-2110, hsa-miR-23a-3p, hsa-miR-4474-3p, hsa-miR-345-5p, hsa-miR-6817-3p, hsa-miR-762, hsa-miR-129-5p, hsa-miR-3180-3p, hsa-miR-5011-3p, hsa-miR-5680, hsa-miR-596, hsa-miR-4770, hsa-miR-6853-3p, hsa-miR-3147, hsa-miR-4651, hsa-miR-524-5p, hsa-miR-4427, hsa-miR-4517, hsa-miR-651-5p, hsa-miR-4779, hsa-miR-3916, hsa-miR-219b-5p, hsa-miR-146a-5p, hsa-let-7b-5p, hsa-miR-29b-2-5p
